Organism: Homo sapiens
Source: Probes & Drugs

Targets (5):
- RORC (RAR related orphan receptor C): biochemical pActivity 4.5
- CYP1A2 (cytochrome P450 family 1 subfamily A member 2): biochemical pActivity 4.75
- MAPT (microtubule associated protein tau): biochemical pActivity 5.35
- CYP2C9 (cytochrome P450 family 2 subfamily C member 9): biochemical pActivity 4.85
- CYP2C19 (cytochrome P450 family 2 subfamily C member 19): biochemical pActivity 5.45

Compound: PD229089
